Organism: Mus musculus
Source: Mouse Genome Informatics, Mammalian Phenotype annotations of single-gene genotypes

Genes whose perturbation gives this phenotype (1):
- Ppp1r14c (protein phosphatase 1, regulatory inhibitor subunit 14C): Ppp1r14c<tm1Uhl>/Ppp1r14c<tm1Uhl> PMID:19819304; Ppp1r14c<tm1Uhl>/Ppp1r14c<+> PMID:19819304

Further genes annotated to more specific terms (34):
Slc6a3, C1ql3, Chrna4, Fmr1, Drd3, Tacr1, Pdyn, Homer2, Adra1b, Drd1, Per2, Rgs4, Ppp1r1b, Camk4, Gpr139, hipr, Slc18a2, Rps6ka5, Atp1a3, Plat, Taok2, Pomc, Oprm1, Galr2, Slc6a4,
Nacc1, Galr1, Prlhr, Drd2, Cnr1, Cacna1b, Ankfn1, Tamalin, Homer1

Phenotype: abnormal conditioned place preference behavior
anomaly in the ability of an animal to learn and remember an association between a putative rewarding internal state produced by a xenobiotic or drug with a neutral, unchanging environment
Identifier: MP:0009711
Synonyms: abnormal conditioned place preference behaviour
Parent terms: is a abnormal associative learning
Child terms with annotated genes: impaired conditioned place preference behavior (25); enhanced conditioned place preference behavior (11)
